# hereditary mixed polyposis syndrome 2

Organism: Mus musculus
Source: Alliance of Genome Resources disease annotations
Evidence codes: IEA electronic annotation

A hereditary mixed polyposis syndrome that has material basis in heterozygous mutation in the BMPR1A gene on chromosome 10q23.2.

Associated genes (1):
- Bmpr1a (bone morphogenetic protein receptor, type 1A): implicated via orthology, IEA based on BMPR1A (Hsa)

Identifier: DOID:0111686
Synonyms: HMPS2
Parent terms: is a autosomal dominant disease; is a hereditary mixed polyposis syndrome
